Organism: Homo sapiens
Source: ChEA3 tissue library, upper GI
Content: genes co-expressed with the factor in samples of this tissue

Co-expressed genes (300):
CBX1P5, RP11-683L23.6, RP11-158C21.2, OR2L8, OR5M3, CTC-394G3.1, RP11-44K6.5, OR8K5, OR7E8P, RP11-496I2.7, CTD-2593A12.3, SLC20A1P2, OR52J3, PRLH, AC004062.2, VN1R33P, AC003958.6, SMARCE1P7, AP000351.4, OR10H5, DPPA5P4, OR4C9P, GAPDHP48, SDAD1P3, RP11-402D21.3,
CTD-2320J21.1, MTND5P22, OR4K6P, RP4-799G3.1, OR2W2P, FEM1AP1, DUX4L31, RP11-432M8.15, OR5D2P, DNM1P30, RP4-801G22.3, RP5-1121H13.1, AC002523.1, TYRL, PPBPP1, RP11-882I15.1, MUPP, CDX4, OR13C6P, TRBV5-5, PDCL3P1, OR4D7P, RNASE8, ZNF123P, GPR33,
RP11-137P24.5, RP11-144C9.1, RPS27P26, HSPE1P20, MARK2P11, MTCYBP23, RP11-23J9.3, CTD-2343P13.1, MSX2P1, SAGE2P, RP11-576N17.4, CTB-161J7.2, RP13-77O11.12, GXYLT1P2, RP11-655M14.4, IMP3P2, RP11-811O14.1, RP11-362B23.1, HMGN1P5, CTD-2526L21.3, RP4-669B10.6, OR11J2P, RP11-690C23.5, SPATA31D2P, MAS1LP2,
RP4-813F11.3, OR10D4P, RP11-366M4.8, OR2L9P, TRIM51BP, RP11-1109M24.15, RP11-813B8.1, AHCYP5, SAGE3P, RPS3P1, RP11-123J14.4, AC003045.1, GXYLT1P1, AL121578.5, CRYBA4, MTND1P26, CHCHD3P2, RP11-163O19.3, SOCS5P5, MTCO3P28, RP11-322A17.3, RP11-790I12.4, HLA-T, COX6CP5, AC009477.7,
KRTAP9-1, RP11-723C11.2, RPL35AP12, OR56B3P, OR6P1, RP11-747H12.3, RP11-113D6.9, RPL17P12, CLIC4P2, SDCBP2P1, GAPDHP75, AC024082.3, RP11-140I16.2, AE000658.30, RPS3AP2, SPATA31A5, OR7E18P, AC112220.2, DEFB135, OR2J1, RP11-59O2.1, RP11-804M7.2, DEFB107A, OR1D3P, RP11-702F3.2,
OR7E115P, CYP2AC1P, RP11-84O12.3, C1QBPP1, BNIP3P31, RP11-756P10.7, KRT8P28, RP11-565J7.1, MTCO2P9, NDUFA5P8, RP11-684B2.3, RP11-1081L13.5, KRTAP10-3, DEFB117, AC009963.4, RP11-557F20.2, AC020915.2, OR56A3, OPN1MW, RP11-814M22.2, HNRNPH3P1, KRTAP4-11, OR11H12, CUBNP1, RP4-614C10.5,
AC037482.2, RP11-421N10.1, KRTAP19-8, AC005042.3, OR7E163P, CTB-56J15.1, EIF4A1P3, STMN1P2, AC009518.2, MTCO2P4, USP24P1, RP11-320A16.1, DEFB107B, RP11-54C4.2, CTA-85E5.7, LL22NC03-23C6.15, NANOGP3, RP5-865E18.2, TRBV5-7, RP11-361F19.1, OR7E31P, RP11-336N8.4, RP11-402P6.5, MTND6P16, RP11-196G18.1,
RP1-13D10.5, OR4U1P, OR4K3, NDUFB4P4, CTD-2195M15.1, OR4L1, LALBA, IFNA14, OPN1LW, RP11-371E8.2, OR5D15P, MTND2P19, RP11-453O22.1, OR7D4, RP11-822E23.5, RP11-111G20.3, RP11-408E5.6, RP11-597K23.1, IGLJCOR18, MAGEA3, RP11-402G3.6, OR7A3P, AC114755.5, OR10T2, OR7E155P,
RP4-560B9.6, RP11-215I16.1, IGLVIV-53, NDUFS5P4, NPAP1P7, RP11-157E21.2, RP11-432M8.16, YWHAEP2, ZNF114P1, PGBD4P6, RP11-8L8.1, RP11-635O16.1, PRAMEF18, OR4D9, AC009237.4, SSMEM1, RP11-312J18.7, MTND4P18, MEMO1P5, CTD-2014N11.3, CTD-2557P19.4, OR4D1, RP11-79J24.1, AC087163.3, EEF1A1P37,
RP11-56P9.5, VN1R4, RP11-248E9.4, REXO1L2P, GLULP3, MTND1P28, RPS29P26, KRTAP15-1, SMARCE1P3, DUX4L25, RP11-396C23.3, RP11-72I18.1, SUB1P2, CTAGE12P, BCL2L12P1, OR56A4, COX6CP11, FTMT, RP11-26C10.1, OR5AP2, SPATA31F2P, DUX4L29, RP11-241I20.4, OR8B4, PDCL3P7,
RP11-745A24.3, RP11-812E19.13, RP11-81H14.4, CTD-2526L21.2, UBE2V1P4, OR5D14, CH17-132F21.4, IGLV11-55, RP11-93B21.1, CTD-3093M3.1, RP11-485B17.3, RP11-174C7.3, MTND3P3, LPCAT2BP, TBC1D3P6, RP11-1252D15.1, GRAMD4P5, RP11-127H13.1, RPL31P53, MTND2P14, RP11-204E4.4, SNURFL, RP11-91K8.2, OR11L1, OR11Q1P,
MTND4LP2, PGAM4P2, RP3-389A20.2, OR7E11P, AC127391.3, MTND5P41, OR5AS1, REXO1L11P, CH17-60O17.1, BRWD1P1, OR2AF1P, RP11-213N20.1, RP11-19N8.6, AHCYP3, VN1R104P, RP11-498E11.2, SIGLEC20P, OR1I1, MTND2P7, RP11-15D14.1, AC018880.2, OR8U3, RP11-1217F2.21, AC007326.12, RP11-499O7.4

Transcription factor: NOBOX (NOBOX oogenesis homeobox)
